microRNA set: IL-17 signaling pathway
Species: Rattus norvegicus
Database: miEAA, KEGG mature

microRNAs (18):
- rno-miR-199a-5p
- rno-miR-338-3p
- rno-miR-24-3p
- rno-miR-351-3p
- rno-miR-9a-5p
- rno-miR-664-3p
- rno-miR-190a-5p
- rno-miR-203a-3p
- rno-miR-350
- rno-miR-132-3p
- rno-miR-1-3p
- rno-miR-143-3p
- rno-miR-125a-5p
- rno-miR-146a-5p
- rno-miR-21-5p
- rno-miR-290
- rno-miR-29a-3p
- rno-miR-27b-3p
